Organism: Drosophila melanogaster
Source: FlyBase phenotype annotations (phenotypic class, or the anatomical structure affected)
Aspect: phenotypic class

Genes whose perturbation gives this phenotype (6):
- Brms1 (BRMS1 transcriptional repressor): Brms1<050-2> PMID:23707898; Brms1<074-4> PMID:23707898
- Usp5 (Ubiquitin specific protease 5): Usp5<EY20760> PMID:25806519; Usp5<1> PMID:25806519; Usp5<2> PMID:25806519
- PolG1 (DNA polymerase gamma subunit 1): PolG1<D263A> PMID:26554610
- Khc (Kinesin heavy chain): Khc<Δhinge2> PMID:29728423; Khc<23> PMID:29728423; Khc<E177R> PMID:29728423; 5 more
- l(3)hem (lethal (3) hematopoiesis missing): l(3)hem<2> (recessive) PMID:31350199
- Synd (Syndapin): Synd<mut1> PMID:23926047

Further genes annotated to more specific terms (16):
Cdk8, Dhc64C, EloC, Gmer, Hrb27C, Hsc20, lwr, Marf, Mob4, MTPAP, Pka-C1, sov, Su(var)3-7, temp, unc-104, wcy

Phenotype: majority die during third instar larval stage
A phenotype of a population that is the death of the majority of animals in that population during the third instar larval stage.
Identifier: FBcv:0002014
Parent terms: is a majority die during larval stage; is a some die during third instar larval stage
Child terms with annotated genes: lethal - all die during third instar larval stage (18)
